hypomyelinating leukodystrophy 21
Rattus norvegicus, Rat Genome Database disease ontology annotations

A hypomyelinating leukodystrophy characterized by global developmental delay apparent from infancy with loss of motor, speech, and cognitive milestones in the first decades of life that has material basis in homozygous mutation in the POLR3K gene on chromosome 16p13.

Identifier: DOID:0070407
Synonyms: HLD21
Parent terms: is a autosomal recessive disease; is a hypomyelinating leukodystrophy
Evidence codes: ISO sequence orthology

Genes annotated directly (1):
- Polr3k (RNA polymerase III subunit K): ISO from OMIM; ISO from ClinVar PMID:25741868
